# snoRNA 3'-end processing (GO:0031126)

Organism: Danio rerio
Source: FishEnrichr library GO Biological Process 2018
Set type: genes annotated to a Gene Ontology biological process

Genes (9):
fbl, dkc1, exosc4, exosc5, exosc6, cpsf3, tent4a, exosc2, exosc3
